negative regulation of cellular biosynthetic process
Homo sapiens, Harmonizome dataset GO Biological Process Annotations 2023

Any process that stops, prevents, or reduces the frequency, rate or extent of the chemical reactions and pathways resulting in the formation of substances, carried out by individual cells. (Gene Ontology, GO_0031327)

Link: http://amigo.geneontology.org/amigo/term/GO_0031327
Set type: biological process
Association: gene-biological process associations from curated gene annotations
Measurement: association by literature curation

Genes (138):
ABCA2, ACADL, ACADVL, ACMSD, ACVRL1, ADIPOQ, AKR1C3, ANKRD1, APOC1, APOC3, ATP2B4, BMPR2, BRCA1, BTG2, C1QTNF12, C1QTNF3, CALR, CAPRIN1, CAV1, CDKN1A, CEACAM1, CLK2, CNOT1, CNOT10, CNOT9,
CPEB3, CRY1, CSNK2A1, DACH1, DAPK1, DAPK3, DCAF5, DDX3X, DDX6, DHFR, DHX36, DKKL1, EIF2AK2, EIF2AK3, EIF4A3, EIF4E2, EIF4ENIF1, ENC1, EP300, EPHA4, EPRS1, ERFE, ERLIN1, ERLIN2, FBXW7,
FCN3, FGF19, FMR1, FXR1, FXR2, FYN, GAPDH, GCK, GDF2, GFI1, GIGYF2, GLA, GRB7, GZMB, IFRD2, IGF2BP1, IGF2BP2, IGF2BP3, IGFBP5, ILF3, INS, KAT2A, KHSRP, KLHL25, LARP1,
LIN28A, LSM14A, MALSU1, MPV17L, MRPL13, MST1, MTCL2, NANOS1, NANOS2, NANOS3, NFKB1, NHLRC1, NHLRC3, NIBAN2, NUCLEOLIN, OPN3, PAIP2, PAIP2B, PATL2, PCIF1, PDGFA, PDGFB, PGPEP1, PLEK, PRG3,
PRMT3, PROX1, PTGIS, PUS7, RACK1, RAPGEF2, RBM4, RIDA, RNF139, ROCK2, RPL13A, RPS3, SERBP1, SHMT1, SIK1, SIRPA, SIRT1, SIRT6, SNAI1, SNAI2, SYNCRIP, TIA1, TOB1, TRIB3, TRIM2,
TRIM3, TRIM71, TSC1, TYMS, UBR4, USP7, WDTC1, WNT4, YBX1, ZAR1, ZAR1L, ZC3H12A, ZNF540
